microRNA set: TBP-class protein binding (GO:0017025)
Species: Homo sapiens
Database: miEAA, GO Annotations indirect mature

microRNAs (500):
hsa-let-7a-3p, hsa-let-7a-5p, hsa-let-7b-3p, hsa-let-7b-5p, hsa-let-7c-5p, hsa-let-7d-5p, hsa-let-7e-5p, hsa-let-7f-1-3p, hsa-let-7f-2-3p, hsa-let-7f-5p, hsa-let-7g-5p, hsa-let-7i-5p, hsa-miR-1-3p, hsa-miR-100-5p, hsa-miR-101-3p, hsa-miR-103a-3p, hsa-miR-106a-3p, hsa-miR-107, hsa-miR-1185-1-3p, hsa-miR-1185-2-3p, hsa-miR-1197, hsa-miR-122-5p, hsa-miR-1227-3p, hsa-miR-1229-3p, hsa-miR-1233-5p,
hsa-miR-1236-3p, hsa-miR-124-3p, hsa-miR-1247-3p, hsa-miR-1258, hsa-miR-125b-2-3p, hsa-miR-1263, hsa-miR-1273h-5p, hsa-miR-1276, hsa-miR-1277-5p, hsa-miR-1281, hsa-miR-129-5p, hsa-miR-1297, hsa-miR-1301-3p, hsa-miR-1304-3p, hsa-miR-130a-3p, hsa-miR-130b-3p, hsa-miR-1321, hsa-miR-135b-3p, hsa-miR-136-5p, hsa-miR-137-3p, hsa-miR-139-5p, hsa-miR-140-3p, hsa-miR-142-3p, hsa-miR-142-5p, hsa-miR-143-5p,
hsa-miR-144-3p, hsa-miR-145-5p, hsa-miR-149-3p, hsa-miR-154-5p, hsa-miR-155-5p, hsa-miR-15a-5p, hsa-miR-15b-5p, hsa-miR-16-1-3p, hsa-miR-16-5p, hsa-miR-181a-5p, hsa-miR-1827, hsa-miR-185-3p, hsa-miR-18a-5p, hsa-miR-18b-5p, hsa-miR-190a-3p, hsa-miR-1910-5p, hsa-miR-192-3p, hsa-miR-192-5p, hsa-miR-193b-3p, hsa-miR-195-5p, hsa-miR-196a-3p, hsa-miR-197-3p, hsa-miR-19a-3p, hsa-miR-19b-3p, hsa-miR-205-5p,
hsa-miR-206, hsa-miR-20a-3p, hsa-miR-20b-5p, hsa-miR-21-5p, hsa-miR-218-5p, hsa-miR-22-3p, hsa-miR-221-3p, hsa-miR-222-3p, hsa-miR-2276-3p, hsa-miR-2276-5p, hsa-miR-24-3p, hsa-miR-2467-5p, hsa-miR-25-3p, hsa-miR-25-5p, hsa-miR-26a-5p, hsa-miR-26b-3p, hsa-miR-26b-5p, hsa-miR-28-5p, hsa-miR-299-3p, hsa-miR-29a-3p, hsa-miR-29b-3p, hsa-miR-301a-3p, hsa-miR-301b-3p, hsa-miR-302a-3p, hsa-miR-302b-3p,
hsa-miR-302c-3p, hsa-miR-302d-3p, hsa-miR-302e, hsa-miR-302f, hsa-miR-30b-3p, hsa-miR-30c-1-3p, hsa-miR-30c-2-3p, hsa-miR-3117-3p, hsa-miR-3120-3p, hsa-miR-3121-5p, hsa-miR-3122, hsa-miR-3130-5p, hsa-miR-3135a, hsa-miR-3139, hsa-miR-3152-5p, hsa-miR-3153, hsa-miR-3157-3p, hsa-miR-3165, hsa-miR-3169, hsa-miR-3174, hsa-miR-3178, hsa-miR-3185, hsa-miR-3189-5p, hsa-miR-32-5p, hsa-miR-3202,
hsa-miR-320a-3p, hsa-miR-324-3p, hsa-miR-330-3p, hsa-miR-335-3p, hsa-miR-335-5p, hsa-miR-338-5p, hsa-miR-340-5p, hsa-miR-345-5p, hsa-miR-3613-3p, hsa-miR-3616-5p, hsa-miR-363-3p, hsa-miR-363-5p, hsa-miR-3652, hsa-miR-3658, hsa-miR-3663-5p, hsa-miR-3664-3p, hsa-miR-3664-5p, hsa-miR-3666, hsa-miR-3668, hsa-miR-367-3p, hsa-miR-3677-5p, hsa-miR-3680-3p, hsa-miR-3688-3p, hsa-miR-3688-5p, hsa-miR-3689a-3p,
hsa-miR-3689b-3p, hsa-miR-3689c, hsa-miR-3714, hsa-miR-372-3p, hsa-miR-373-3p, hsa-miR-375-3p, hsa-miR-377-5p, hsa-miR-378a-5p, hsa-miR-383-3p, hsa-miR-383-5p, hsa-miR-384, hsa-miR-3909, hsa-miR-3913-5p, hsa-miR-3924, hsa-miR-3927-3p, hsa-miR-3929, hsa-miR-3944-5p, hsa-miR-410-3p, hsa-miR-423-5p, hsa-miR-424-5p, hsa-miR-4252, hsa-miR-4259, hsa-miR-4264, hsa-miR-4266, hsa-miR-4270,
hsa-miR-4271, hsa-miR-4278, hsa-miR-4284, hsa-miR-4290, hsa-miR-4295, hsa-miR-431-5p, hsa-miR-4311, hsa-miR-4327, hsa-miR-4422, hsa-miR-4425, hsa-miR-4430, hsa-miR-4432, hsa-miR-4433a-3p, hsa-miR-4434, hsa-miR-4441, hsa-miR-4451, hsa-miR-4457, hsa-miR-4458, hsa-miR-4460, hsa-miR-4465, hsa-miR-4473, hsa-miR-4478, hsa-miR-4480, hsa-miR-4482-5p, hsa-miR-4484,
hsa-miR-4485-5p, hsa-miR-4486, hsa-miR-4487, hsa-miR-4491, hsa-miR-4495, hsa-miR-4500, hsa-miR-4505, hsa-miR-4508, hsa-miR-450a-1-3p, hsa-miR-450b-5p, hsa-miR-4516, hsa-miR-451b, hsa-miR-4522, hsa-miR-4529-5p, hsa-miR-454-3p, hsa-miR-455-3p, hsa-miR-4635, hsa-miR-4638-5p, hsa-miR-4642, hsa-miR-4645-3p, hsa-miR-4649-3p, hsa-miR-4657, hsa-miR-4659a-3p, hsa-miR-4659b-3p, hsa-miR-4660,
hsa-miR-4662a-5p, hsa-miR-4666b, hsa-miR-4668-5p, hsa-miR-4670-3p, hsa-miR-4671-3p, hsa-miR-4675, hsa-miR-4683, hsa-miR-4686, hsa-miR-4691-5p, hsa-miR-4695-5p, hsa-miR-4696, hsa-miR-4699-5p, hsa-miR-4707-3p, hsa-miR-4709-3p, hsa-miR-4715-5p, hsa-miR-4716-3p, hsa-miR-4722-3p, hsa-miR-4722-5p, hsa-miR-4723-5p, hsa-miR-4725-3p, hsa-miR-4727-3p, hsa-miR-4728-5p, hsa-miR-4731-5p, hsa-miR-4739, hsa-miR-4741,
hsa-miR-4742-3p, hsa-miR-4747-5p, hsa-miR-4753-3p, hsa-miR-4756-5p, hsa-miR-4758-3p, hsa-miR-4759, hsa-miR-4760-3p, hsa-miR-4761-5p, hsa-miR-4763-5p, hsa-miR-4768-3p, hsa-miR-4768-5p, hsa-miR-4774-3p, hsa-miR-4775, hsa-miR-4776-3p, hsa-miR-4779, hsa-miR-4789-5p, hsa-miR-4793-3p, hsa-miR-4797-3p, hsa-miR-4799-5p, hsa-miR-484, hsa-miR-485-5p, hsa-miR-497-5p, hsa-miR-499a-3p, hsa-miR-499b-3p, hsa-miR-5002-5p,
hsa-miR-5004-5p, hsa-miR-501-5p, hsa-miR-5011-3p, hsa-miR-5011-5p, hsa-miR-5047, hsa-miR-507, hsa-miR-508-5p, hsa-miR-5093, hsa-miR-510-5p, hsa-miR-512-5p, hsa-miR-513a-5p, hsa-miR-513b-5p, hsa-miR-513c-5p, hsa-miR-515-5p, hsa-miR-517-5p, hsa-miR-5189-3p, hsa-miR-5196-5p, hsa-miR-519a-3p, hsa-miR-519b-3p, hsa-miR-519c-3p, hsa-miR-519e-5p, hsa-miR-520a-3p, hsa-miR-520b-3p, hsa-miR-520c-3p, hsa-miR-520d-3p,
hsa-miR-520e-3p, hsa-miR-539-5p, hsa-miR-545-5p, hsa-miR-548a-5p, hsa-miR-548aa, hsa-miR-548ab, hsa-miR-548ac, hsa-miR-548ad-5p, hsa-miR-548ae-3p, hsa-miR-548ae-5p, hsa-miR-548ah-3p, hsa-miR-548aj-3p, hsa-miR-548ak, hsa-miR-548am-3p, hsa-miR-548am-5p, hsa-miR-548an, hsa-miR-548ap-3p, hsa-miR-548ap-5p, hsa-miR-548aq-3p, hsa-miR-548aq-5p, hsa-miR-548ar-5p, hsa-miR-548as-3p, hsa-miR-548as-5p, hsa-miR-548at-3p, hsa-miR-548at-5p,
hsa-miR-548au-5p, hsa-miR-548av-5p, hsa-miR-548ay-3p, hsa-miR-548ay-5p, hsa-miR-548az-5p, hsa-miR-548b-5p, hsa-miR-548bb-3p, hsa-miR-548bb-5p, hsa-miR-548c-5p, hsa-miR-548d-3p, hsa-miR-548d-5p, hsa-miR-548e-5p, hsa-miR-548h-3p, hsa-miR-548h-5p, hsa-miR-548i, hsa-miR-548j-3p, hsa-miR-548j-5p, hsa-miR-548k, hsa-miR-548n, hsa-miR-548o-5p, hsa-miR-548t-3p, hsa-miR-548t-5p, hsa-miR-548v, hsa-miR-548w, hsa-miR-548x-3p,
hsa-miR-548y, hsa-miR-548z, hsa-miR-550b-2-5p, hsa-miR-557, hsa-miR-5571-3p, hsa-miR-5571-5p, hsa-miR-5579-5p, hsa-miR-5582-3p, hsa-miR-5584-5p, hsa-miR-5589-3p, hsa-miR-559, hsa-miR-5590-3p, hsa-miR-564, hsa-miR-5680, hsa-miR-5684, hsa-miR-5689, hsa-miR-5690, hsa-miR-5692a, hsa-miR-5692b, hsa-miR-5692c, hsa-miR-5694, hsa-miR-5697, hsa-miR-5698, hsa-miR-5699-5p, hsa-miR-5703,
hsa-miR-573, hsa-miR-574-5p, hsa-miR-5787, hsa-miR-580-3p, hsa-miR-583, hsa-miR-590-3p, hsa-miR-596, hsa-miR-6073, hsa-miR-6086, hsa-miR-6124, hsa-miR-615-5p, hsa-miR-625-5p, hsa-miR-629-3p, hsa-miR-647, hsa-miR-6499-3p, hsa-miR-6501-3p, hsa-miR-6507-3p, hsa-miR-6507-5p, hsa-miR-6508-5p, hsa-miR-651-5p, hsa-miR-6512-3p, hsa-miR-6513-5p, hsa-miR-6515-3p, hsa-miR-6516-5p, hsa-miR-659-3p,
hsa-miR-663b, hsa-miR-665, hsa-miR-6715b-3p, hsa-miR-6720-5p, hsa-miR-6727-3p, hsa-miR-6732-5p, hsa-miR-6733-5p, hsa-miR-6739-5p, hsa-miR-6741-3p, hsa-miR-6743-3p, hsa-miR-6745, hsa-miR-6749-3p, hsa-miR-6754-5p, hsa-miR-6757-3p, hsa-miR-6758-5p, hsa-miR-6760-5p, hsa-miR-6764-3p, hsa-miR-6768-3p, hsa-miR-6778-5p, hsa-miR-6779-5p, hsa-miR-6780a-3p, hsa-miR-6780a-5p, hsa-miR-6780b-5p, hsa-miR-6783-5p, hsa-miR-6785-5p,
hsa-miR-6788-5p, hsa-miR-6791-3p, hsa-miR-6792-3p, hsa-miR-6792-5p, hsa-miR-6794-5p, hsa-miR-6795-3p, hsa-miR-6799-5p, hsa-miR-6800-5p, hsa-miR-6805-5p, hsa-miR-6807-5p, hsa-miR-6808-5p, hsa-miR-6809-3p, hsa-miR-6824-3p, hsa-miR-6825-5p, hsa-miR-6826-3p, hsa-miR-6829-3p, hsa-miR-6831-5p, hsa-miR-6833-3p, hsa-miR-6838-5p, hsa-miR-6840-3p, hsa-miR-6842-3p, hsa-miR-6846-5p, hsa-miR-6848-5p, hsa-miR-6849-3p, hsa-miR-6852-3p,
hsa-miR-6856-5p, hsa-miR-6867-5p, hsa-miR-6869-5p, hsa-miR-6870-5p, hsa-miR-6875-3p, hsa-miR-6878-5p, hsa-miR-6883-5p, hsa-miR-6884-5p, hsa-miR-6887-3p, hsa-miR-6888-5p, hsa-miR-6890-3p, hsa-miR-6893-5p, hsa-miR-7-5p, hsa-miR-708-5p, hsa-miR-7106-5p, hsa-miR-7111-3p, hsa-miR-7111-5p, hsa-miR-7152-3p, hsa-miR-7154-3p, hsa-miR-7160-5p, hsa-miR-7515, hsa-miR-765, hsa-miR-766-3p, hsa-miR-7703, hsa-miR-7705,
hsa-miR-7852-3p, hsa-miR-7855-5p, hsa-miR-7974, hsa-miR-7975, hsa-miR-7977, hsa-miR-8054, hsa-miR-8067, hsa-miR-8080, hsa-miR-8083, hsa-miR-874-3p, hsa-miR-877-5p, hsa-miR-887-5p, hsa-miR-891a-3p, hsa-miR-9-5p, hsa-miR-921, hsa-miR-92a-1-5p, hsa-miR-92a-3p, hsa-miR-92b-3p, hsa-miR-940, hsa-miR-942-5p, hsa-miR-95-5p, hsa-miR-96-3p, hsa-miR-96-5p, hsa-miR-98-3p, hsa-miR-98-5p
